Organism: Homo sapiens
Source: LncTarD

Negatively regulated targets (2):
- ABCC1 (ATP binding cassette subfamily C member 1 (ABCC1 blood group)): Epithelial ovarian cancer, chemoresistance(+); PMID 30521500
- MIR134 (microRNA 134): Epithelial ovarian cancer, sponge, chemoresistance(+); PMID 30521500

Regulator (lncRNA or gene): LINC01118 (long independently transcribed non-coding RNA 1118)
